Organism: Homo sapiens
Source: Human Phenotype Ontology gene annotations

Genes with this phenotype in their diseases (15):
- ADA (adenosine deaminase): Omenn syndrome (ORPHA:39041, very frequent)
- CD28 (CD28 molecule): Sézary syndrome (ORPHA:3162, very frequent); Classic mycosis fungoides (ORPHA:2584, very frequent)
- CHD7 (chromodomain helicase DNA binding protein 7): Omenn syndrome (ORPHA:39041, very frequent)
- CTLA4 (cytotoxic T-lymphocyte associated protein 4): Sézary syndrome (ORPHA:3162, very frequent); Classic mycosis fungoides (ORPHA:2584, very frequent)
- DCLRE1C (DNA cross-link repair 1C): Omenn syndrome (ORPHA:39041, very frequent)
- IL2RG (interleukin 2 receptor subunit gamma): Omenn syndrome (ORPHA:39041, very frequent)
- IL7R (interleukin 7 receptor): Omenn syndrome (ORPHA:39041, very frequent)
- NFKB2 (nuclear factor kappa B subunit 2): Deficiency in anterior pituitary function-variable immunodeficiency syndrome (ORPHA:293978, frequent)
- NUDCD3 (NudC domain containing 3): Omenn syndrome (ORPHA:39041, very frequent)
- PSMB10 (proteasome 20S subunit beta 10): Omenn syndrome (ORPHA:39041, very frequent)
- RAG1 (recombination activating 1): Omenn syndrome (ORPHA:39041, very frequent)
- RAG2 (recombination activating 2): Omenn syndrome (ORPHA:39041, very frequent)
- RMRP (RNA component of mitochondrial RNA processing endoribonuclease): Omenn syndrome (ORPHA:39041, very frequent)
- TNFRSF13B (TNF receptor superfamily member 13B): Immunoglobulin A Deficiency 2 (OMIM:609529)
- TNFRSF1B (TNF receptor superfamily member 1B): Sézary syndrome (ORPHA:3162, very frequent); Classic mycosis fungoides (ORPHA:2584, very frequent)

Genes in whose patients this phenotype was looked for and not seen (1):
- IL17RA (interleukin 17 receptor A): immunodeficiency 51 (OMIM:613953, 0/1)

Further genes annotated to more specific terms (248):
MAN2B1, SMARCAL1, TCF3, BRAF, SYK, RASGRP1, MYD88, IRF2BP2, PTPRC, LIG1, TOP2B, PTEN, AGA, RFXAP, SKIC2, TNFRSF9, HLA-DPB1, TTI2, C1GALT1C1, JAK3, ITPR3, IFIH1, IL6ST, RNU6ATAC, FBXL4,
SLC39A7, IKBKG, TPP2, MDM4, CD79B, MCM4, G6PC3, EPG5, WDR1, SP110, RRAS2, BCL10, FCHO1, MAN2B2, SPI1, POMP, UHRF1, RFX5, CARD11, CIITA, RFXANK, CD70, ATM, DCLRE1B, KMT2D,
SKIC3, BACH2, BTNL2, IKZF2, CTPS1, SAMD9, LCK, MCM10, SPRED2, ELF4, BTK, CD247, DOCK2, FOXP3, PRKDC, TOM1, IRF1, CLN3, IKBKB, ADA2, POLD1, ICOS, STAT4, FLT3LG, RC3H1,
HLA-DRB1, GFI1, CORO1A, SPP1, CCBE1, CD4, IGLL1, CYBC1, IL2RB, IL21, TRNT1, PIK3CD, FLVCR1, TERC, STAT5B, CDCA7, CD19, TNFAIP3, DNMT3B, MYC, DIAPH1, TP53, NAE1, CD3E, TCN2,
TLR7, XIAP, LBR, RNASEH2B, TFR2, XRCC4, NSMCE3, IRAK1, WAS, IL2RA, ACP5, GALE, USP48, CDH23, ZBTB24, STING1, LCP2, TINF2, IL7, IKZF3, NHEJ1, GUK1, EXTL3, COPZ1, IVNS1ABP,
NR3C1, SH2D1A, GTF2H5, SASH3, FCGR3A, MAP3K14, ADAMTS3, LRBA, KDM6A, TERT, NCAPG2, STK4, SEC61A1, NRAS, FAT4, NLRC4, PNP, LEP, GINS1, USP8, ITK, MTHFD1, FNIP1, SLC19A1, NCKAP1L,
NAF1, RAP1B, TRAF3, TLR8, MAGT1, TET2, CD8A, PNPLA2, FUCA1, PIK3CG, CD79A, ATP6AP2, SGPL1, BLM, COPG1, NEU1, GLB1, IL27RA, TCIRG1, TBX2, YWHAZ, HYOU1, MYSM1, IRF4, CLPB,
RHOH, CD40LG, HELLS, CD3D, B2M, PLCG2, IGHM, CTNNBL1, CD3G, PSMB9, LYST, BCL11B, SOCS1, FAS, PRKCD, LEPR, REL, CASP8, PSMB4, LMNB2, POLD3, DOCK8, IL36RN, PTCRA, PRIM1,
STN1, FASLG, UNC119, ICOSLG, KNSTRN, ELANE, RPA1, AK2, ATRX, PGM3, AP1S3, CASP10, PI4KA, SLC17A5, DMRT2, GINS3, RBSN, ALG12, CXCR4, RIPK1, IL6R, STAT2, ATP11A, MSN, RNF31,
NBN, RAC2, DEF6, ARHGEF1, NFKBIA, SAT1, EIF2AK3, AP3B1, SRP19, FOXN1, IKZF1, PIK3R1, WIPF1, ZAP70, FOCAD, ARPC1B, GATA2, TTC7A, STAT1, RECQL4, OTULIN, LAT, LYN

Phenotype: Abnormal lymphocyte morphology
An abnormality of lymphocytes.
Identifier: HP:0004332
Synonyms: Abnormal lymphocytes; Abnormality of cells of the lymphoid lineage
Parent terms: is a Abnormal leukocyte morphology
Child terms with annotated genes: Vacuolated lymphocytes (9); Abnormal T cell morphology (124); Abnormal B cell morphology (105); Absent microvilli on the surface of peripheral blood lymphocytes (1); Abnormal natural killer cell morphology (46); Abnormal lymphocyte count (206)
